# hsa-miR-1343

Organism: Homo sapiens
Source: Harmonizome dataset TargetScan Predicted Nonconserved microRNA Targets
Set type: microRNA
Association: target gene-microRNA associations predicted using nonconserved miRNA seed sequences
Measurement: association by computational motif search

Genes (729):
IFNGR2, CLEC1A, ZNF140, PPP4R3B, GABRA1, XKR4, THOC7, TEAD4, ADORA3, ABLIM2, EHF, IFIT5, TMEM245, MBOAT4, EDIL3, FCRL4, SIRPB1, AGTPBP1, POU5F2, ARHGAP22, PRTFDC1, HHIP, ADAMDEC1, LAMA2, A1BG,
KLF9, CACNB2, IQCJ, PRSS16, AADAT, PRADC1, KCNE3, PEPD, DDIT4, BMP6, SACK1A, DSN1, MUSTN1, PA2G4, SMC3, ZBTB1, IMPA1, BEND6, STIMATE-MUSTN1, ZNF446, ZNF426, KAZN, PLEKHG7, TRIM49C, PHKG2,
THNSL2, PALM2AKAP2, PPBP, LRP2BP, PYROXD2, CHI3L2, CCDC169, GABPB1, BPIFC, EPOR, LARP1, GFAP, WDR33, EXOC2, ABCC1, HDGFL3, SLC35F6, KLRG2, PRMT2IP, REL, SERINC5, ANKRD6, WFDC6, BLCAP, TRIM49,
TMEM106A, USH1C, FLT1, DSG1, SYNJ2BP, QPRT, LIMCH1, COL16A1, TMEM242, TMEM8B, LARGE1, MAPK9, AS3MT, ZNF786, CALCR, SPAG17, PGA5, SLC9A4, ZNF143, SERPINA9, BCAR1, KCTD21, SLC6A3, BID, FAM47C,
PGA3, PGA4, RAB39B, NFYC, SLC48A1, PCSK6, PLXDC2, NPTX2, DOCK8, S100A7A, ZNF397, HCP5, PCBD1, IGFN1, TGFBR1, DAGLB, LYZL6, DSG2, TFB1M, RASL11B, CAMK1D, NONO, ETS2, RAD1, COMTD1,
ATP8B3, NKD1, LRRC1, B3GNT3, IL24, TRAK1, CYTL1, DOK1, DNAJC13, PRDM8, OXTR, APEX2, CYP1A2, ZNF692, S100A7, CFLAR, FHDC1, MB21D2, PKHD1L1, TMEM221, GREM1, FOXO4, DIS3L, ATP6V1D, PTPN9,
BABAM1, TKT, DHODH, ADM5, DISC1, INPP5E, AMACR, TMEM92, FLACC1, DNMT3A, PRKCA, TMEM266, PEX14, TP73, AOC1, KLHL27, IL18BP, CILP2, PODXL, ZFP14, PLCB2, NUP153, FBXO46, EPHA5, SLC25A34,
LCE3C, DOCK5, DMRT2, ABLIM3, RPL28, OPTN, GDF5, ANGPTL6, SDS, CLVS1, MOB3B, SCO1, PRDX6, RRP1, GASK1B, RAB5B, TMEM81, FCRL3, KRI1, GALNT1, VAX1, PREB, SCUBE2, HES2, TIMP4,
CD276, LRP1, CIB2, ST3GAL1, ZNF502, IL3RA, NFIC, SLC7A6OS, GUCD1, TSR2, TAF1, BDKRB2, MLLT11, RAB17, PPIA, CCR2, PEAK3, ZNF263, LCE3D, MPP2, CMTM7, MINK1, ADCY2, BOC, COL23A1,
CRYBB2, ZNF577, NR2C2AP, CDR2, GAS2L1, BMPR1B, SLC25A36, CD74, CD34, RBP1, ADD2, SEMA4A, NME3, GNAT1, ASF1B, MAN2B2, HOXA10, WNT8B, PECR, PCNP, JUND, RASSF2, LSM12, NOAZFP, LRRC38,
GFM1, HOXA7, CTDSP1, GJB3, KIF11, C20orf202, IKZF1, TUBB1, STRN4, SNAPIN, ESPNL, CHRNB4, CACNG1, CPNE2, PPT2, KIAA1191, KLB, NDC1, ZNF132, PRRX2, LRRN2, ANKRD39, ZC3H13, CAVIN2, BIK,
NUP58, CLDN9, SLC13A2, ZNF597, USP22, IPO8, DUSP26, PUDP, ENTPD2, CIBAR2, SWSAP1, TIGD3, ANKRD13D, TMEM64, TMEM108, PTPRO, RBL1, HOXC13, RGS4, SPRY4, SH3BP5L, SYNPO2L, PHLDA2, NSUN5, TLR10,
TCF7, SPATA31D4, TSPAN11, CTAGE1, PRRC1, DCLK2, DCLK1, TMEM201, C1orf21, WDR45, BNIP5, CBLN2, CD300A, MYH14, MIR9-1HG, ABCA3, SIRT3, SLC29A2, SPATA31D3, TRAPPC6B, ADGRA2, INTS1, CLDN2, EIF4E1B, TMTC3,
C6orf132, MED29, PLEKHG1, RPS6KL1, EHD4, MUC15, GABRP, DIPK1B, ANP32E, JPH4, NDOR1, VASN, KLK10, P2RX1, SMTNL2, VAV2, CREB3L1, RNF213, RXFP3, PXT1, ZNF780A, LIMK1, TOM1L2, MMP28, TRAF3IP2,
MAK16, ADAMTS15, ARMC7, SHPK, NKAIN4, EPS8L2, BDNF, THAP6, LIMK2, TBC1D20, NLN, PRUNE2, RHOBTB2, FBXL16, KDELR1, B3GNT7, BICD2, SNX32, MITF, SOX10, FAM3A, RIT1, HYAL2, PPP4R4, POLE,
STK32B, TMPRSS11BNL, CISH, LYRM2, PLEKHG4B, STAP2, PTPRJ, ST8SIA4, MTR, BTG2, PLEKHM1, SLC16A1, ALPP, SLC9A1, VPS33B, EFNA5, RALGAPB, SMURF2, SRP72, CYBC1, BMP15, LINC02874, PSMC4, KRT80, CCDC120,
MED13L, FAM153B, RUNX3, CC2D1B, NADK, FAM43A, PDE1B, PGCKA1, HSPA6, CCDC149, CMBL, PUS10, LRRC2, XPNPEP2, FAM81A, DMRTC2, TMEM121B, KDM8, QSER1, IL21R, SLC38A9, OR9Q1, LRRC25, TDP1, SLC66A1,
NOL12, ZNF592, MAP3K9, TTC17, RASGRF1, SORD, HECTD2, TXK, DDHD2, KANK2, RMP64, SAP30BP, TMEM101, AQP6, SLC18A3, RAPGEFL1, EFCC1, CDHR1, ZFYVE28, TPGS1, BRD4, UNC119B, TRMU, RALGAPA1, NPC1L1,
CYP26B1, DUSP14, RPGRIP1L, PEX5, THBD, SLC41A1, EMILIN3, LRRC55, SPIRE2, TSKU, CHLSN, ELL, RER1, LEPROT, CD40, CD53, DNAJB2, C1orf115, DCAF12L1, NCR3LG1, TBC1D9B, ZNFX1, UBE3D, TBXA2R, PREPL,
NCF2, POLR2E, MICU1, MAT1A, NCOA5, DCP2, COLQ, EEPD1, ZNF526, HS1BP3, FBXO9, GNS, TPM3, PRR29, TMEM63C, ST6GALNAC6, XTBD1, IQCE, PAX7, SYT6, C15orf62, WNT1, CAPS, ZBTB5, SMAD4,
CARD8, MELTF, SEM1, FMO2, HHIPL1, ENY2, SLC6A8, C4orf51, CST9, TENT4A, ZBTB32, PTK2, KCNS2, MTRF1L, ASTN2, GATAD2A, GPX8, TSHR, EXD2, ARRDC5, UBE3B, SPRN, ZNF19, ALX3, PIK3C2A,
HARBI1, UBN1, SLC9A2, POLR1F, PRR11, NAGA, LYN, LYPLA1, NEDD8, FOXI2, MAPK4, RIPPLY1, NLRP4, GPR65, SEMA5A, HLA-DOA, C3orf52, SMIM12, GEMIN4, CTXN3, VSTM4, GDAP2, HSD17B8, MARCHF5, PDAP1,
ENC1, IL10, FAM219A, KCNS1, RAB11B, HPS3, KCNMA1, PLCXD2, SPRED1, LLPH, ANO7, KCNAB1, TMED4, RNF40, ZIC1, CKMT1B, C16orf46, DCD, C10orf67, C1QTNF2, YARS2, DUOX2, IFT70B, CREG2, FADD,
NUDT16, UBAC2, GPRASP3, TNFSF10, ELMO2, ATXN7L1, TNFRSF9, TWIST2, KIF12, AGBL5, IPPK, TCAIM, F13A1, SPP2, KPNB1, DPYSL5, PNMA5, AARS2, PBX1, MPPE1, SEC13, PPP4R1, RNF44, SEC16B, MYD88,
ANKRD12, SIRPB2, ARL11, SELPLG, HMGN4, P2RX7, KRT72, C16orf95, CES3, SCARA3, CHMP2A, NSUN4, MUC22, CIMAP3, NOD2, DENND3, OAS2, LLGL2, ULK1, ALKBH8, AIPL1, FHOD3, PCDH7, SHB, NRIP3,
CASP14, IGF2BP1, RECQL5, AFAP1, COL9A1, RTP1, PDK4, ARSK, EML2-AS1, ZNF449, SHC3, CNDP1, MAP6D1, ZNF160, KMT5A, PLEKHB1, TRIM72, FAM110C, ZNF480, SLC22A9, PSCA, TPM4, MED20, TSPOAP1, C1orf159,
LRIT2, SPRYD3, CACFD1, ITGA5, NLGN3, F11, MRPS18B, TRIM24, GLIS3, BBS1, ZNF674, ZNF625, DLG1, GPR158, GABRR1, ZNF365, PIGO, IRGQ, STAR, C2CD4A, GRIP2, ATP2C1, KNDC1, CPA4, TNFAIP3,
FAM185A, PAPPA2, DR1, DEXI, PDPR, RGL3, STK36, PAN2, TSFM, ERC1, CTNNBL1, AIRIM, NHSL3, GSK3B, TREML2, ZNF607, SLCO5A1, UCKL1, FAM20A, CD1D, LAIR1, CD1C, SLC26A6, SNX22, GRB2,
SLC5A9, SLC50A1, SEC22C, TM9SF4, ITK, BAIAP2, KLHL8, NTRK2, FAM114A1, EIF3F, PROSER2, POFUT3, ARID5B, KLK3, HTR3B, EPPIN, OBSL1, SIAH3, ZNF485, P2RX5, SCARF1, PRDX2, IQCC, SLFN5, OSGEP,
C17orf58, NXF1, DBF4B, MAU2

Link: http://www.targetscan.org/cgi-bin/targetscan/vert_70/targetscan.cgi?mirg=hsa-miR-1343
